GO term: cellular response to copper ion
Species: Macaca mulatta
Database: Gene Ontology annotations
Description: Any process that results in a change in state or activity of a cell (in terms of movement, secretion, enzyme production, gene expression, etc.) as a result of a copper ion stimulus.
Identifier: GO:0071280
Synonyms: cellular response to copper
Parent terms: is a response to copper ion; is a cellular response to metal ion
Child terms with annotated genes: cellular detoxification of copper ion (1)
Aspect: biological process
Evidence codes: IBA biological aspect of ancestor; IEA electronic annotation

Genes annotated directly (3):
- SNCA (synuclein alpha): involved in, IEA
- HSF1 (heat shock transcription factor 1): involved in, IEA
- AQP2 (aquaporin 2): involved in, IEA

Genes annotated directly: involved in, IBA (15):
A0A5F8A118, A0A5F8A269, LOC708874, LOC709273, LOC709451, LOC709619, LOC709712, MT1E, MT1F, MT1X, MT2A, MT3, MT4, PRND, PRNP

Further genes annotated to more specific terms (1):
- ATP7B (ATPase copper transporting beta)
